Set: polymeric iga immunoglobulin complex
Species: Homo sapiens
Database: Harmonizome dataset COMPARTMENTS Text-mining Protein Localization Evidence Scores
Description: A protein complex composed of two, three, or four monomeric IgA immunoglobulin complexes linked through both direct disulfide bonds and through disulfide binded monomers of J chain acting as a bridge. Each IgA monomer consists of two identical immunoglobulin heavy chains of an IgA isotype and two identical immunoglobulin light chains, held together by disulfide bonds. Dimeric IgA is sometimes complexed additionally with secretory component, and present in the extracellular space, in mucosal areas or other tissues, or circulating in the blood or lymph. (Gene Ontology, GO_0071749)
Set type: cellular component
Association: protein-cellular component associations from automated text-mining of biomedical literature
Measurement: association by text-mining

Genes (1):
CD79A
